Organism: Homo sapiens
Source: DisGeNET, curated associations
Class: Disease or Syndrome

Associated genes (11):
- ACTA2 (actin alpha 2, smooth muscle): score 0.30; CTD; 1 papers
- ALOX5 (arachidonate 5-lipoxygenase): score 0.30; CTD; 1 papers
- COL1A1 (collagen type I alpha 1 chain): score 0.30; CTD; 1 papers
- COL3A1 (collagen type III alpha 1 chain): score 0.30; CTD; 1 papers
- FGF2 (fibroblast growth factor 2): score 0.30; CTD; 1 papers
- S100A4 (S100 calcium binding protein A4): score 0.30; CTD; 1 papers
- CXCL12 (C-X-C motif chemokine ligand 12): score 0.30; CTD; 1 papers
- TGFB1 (transforming growth factor beta 1): score 0.30; CTD; 1 papers
- CXCR4 (C-X-C motif chemokine receptor 4): score 0.30; CTD; 1 papers
- HIPK2 (homeodomain interacting protein kinase 2): score 0.30; CTD; 1 papers
- ALPK1 (alpha kinase 1): score 0.30; CTD; 1 papers

Disease: Nephrosclerosis
UMLS: C0027719
